GO term: gluconokinase activity
Species: Xenopus laevis
Database: Gene Ontology annotations
Description: Catalysis of the reaction: D-gluconate + ATP = 6-phospho-D-gluconate + ADP + 2 H+.
Identifier: GO:0046316
Parent terms: is a kinase activity; is a phosphotransferase activity, alcohol group as acceptor
Aspect: molecular function
Evidence codes: IEA electronic annotation

Genes annotated directly (1):
- idnk.L (idnK, gluconokinase homolog (E. coli) L homeolog): enables, IEA
